regulation of ovulation
Caenorhabditis elegans, Gene Ontology annotations

Any process that modulates the frequency, rate or extent of ovulation, the release of a mature ovum/oocyte from an ovary.

Identifier: GO:0060278
Parent terms: is a regulation of multicellular organismal process; is a regulation of reproductive process
Regulates: regulates ovulation
Child terms with annotated genes: positive regulation of ovulation (7); negative regulation of ovulation (4)
Aspect: biological process
Evidence codes: IMP mutant phenotype

Genes annotated directly (1):
- nhr-6 (Nuclear hormone receptor family member nhr-6): involved in, IMP PMID:14738886

Further genes annotated to more specific terms (11):
deb-1, egrh-1, lin-3, myo-3, oma-1, oma-2, pat-3, pezo-1, unc-15, unc-52, wee-1.3
